# cholesterol depletion hypersensitive

Organism: Caenorhabditis elegans
Source: WormBase phenotype annotations

Animals are more sensitive to the reduction of cholesterol in the environment compared to control animals.

Genes whose perturbation gives this phenotype (4):
- adk-1 (Adenosine kinase): (RNAi) WBPaper00044448
- chup-1 (Cholesterol uptake protein 1): (RNAi) WBPaper00040950
- hgrs-1 (Hepatocyte growth factor-regulated tyrosine kinase substrate): (allele) WBPaper00026641
- lrp-1 (Low-density lipoprotein receptor-related protein): (RNAi) WBPaper00040828

Identifier: WBPhenotype:0001766
Parent terms: is a lipid metabolism variant; is a diet response variant
